cAMP response element binding protein binding
Xenopus tropicalis, Gene Ontology annotations

Binding to a cAMP response element binding protein (a CREB protein).

Identifier: GO:0008140
Synonyms: 3',5' cAMP response element binding protein binding; 3',5'-cAMP response element binding protein binding; adenosine 3',5'-cyclophosphate response element binding protein binding; CREB binding; cyclic AMP response element binding protein binding
Parent terms: is a DNA-binding transcription factor binding
Aspect: molecular function
Evidence codes: IBA biological aspect of ancestor; IEA electronic annotation

Genes annotated directly (3):
- crtc1 (CREB regulated transcription coactivator 1): enables, IEA; IBA
- crtc2 (CREB regulated transcription coactivator 2): enables, IEA; IBA
- crtc3 (CREB regulated transcription coactivator 3): enables, IEA; IBA
